batf
Homo sapiens, Harmonizome dataset GeneRIF Biological Term Annotations

basic leucine zipper transcription factor, ATF-like. The protein encoded by this gene is a nuclear basic leucine zipper protein that belongs to the AP-1/ATF superfamily of transcription factors. The leucine zipper of this protein mediates dimerization with members of the Jun family of proteins. This protein is thought to be a negative regulator of AP-1/ATF transcriptional events. [provided by RefSeq, Jul 2008] (NCBI Entrez Gene Database, 10538)

Set type: biological term
Association: gene-biological term associations from literature-supported statements describing functions of genes
Measurement: association by literature curation

Genes (3):
- BATF (basic leucine zipper ATF-like transcription factor)
- IL9 (interleukin 9)
- PDCD1 (programmed cell death 1)
